microRNA set: CENPU
Species: Homo sapiens
Database: miEAA, miRTarBase mature

microRNAs (3):
- hsa-miR-146b-5p
- hsa-miR-185-5p
- hsa-miR-193b-3p
